GO term: cardiac muscle tissue regeneration
Species: Canis lupus familiaris
Database: Gene Ontology annotations
Description: The regrowth of cardiac muscle tissue to repair injured or damaged muscle fibers in the postnatal stage.
Identifier: GO:0061026
Parent terms: is a tissue regeneration
Aspect: biological process
Evidence codes: IEA electronic annotation

Genes annotated directly (3):
- ERBB4 (erb-b2 receptor tyrosine kinase 4): involved in, IEA
- GATA4 (GATA binding protein 4): involved in, IEA
- YAP1 (Yes1 associated transcriptional regulator): involved in, IEA
